Organism: Mus musculus (genes given as human orthologs)
Source: Harmonizome dataset WikiPathways Pathways
Set type: pathway

Genes (30):
- ACTA1 (actin alpha 1, skeletal muscle)
- ADCY1 (adenylate cyclase 1)
- ADCY8 (adenylate cyclase 8)
- CAMK2B (calcium/calmodulin dependent protein kinase II beta)
- CAMK4 (calcium/calmodulin dependent protein kinase IV)
- CREB1 (cAMP responsive element binding protein 1)
- DRD1 (dopamine receptor D1)
- DRD2 (dopamine receptor D2)
- DRD4 (dopamine receptor D4)
- GRIA1 (glutamate ionotropic receptor AMPA type subunit 1)
- GRIA2 (glutamate ionotropic receptor AMPA type subunit 2)
- GRIA3 (glutamate ionotropic receptor AMPA type subunit 3)
- GRIA4 (glutamate ionotropic receptor AMPA type subunit 4)
- GRIN1 (glutamate ionotropic receptor NMDA type subunit 1)
- GRIN2A (glutamate ionotropic receptor NMDA type subunit 2A)
- GRIN2B (glutamate ionotropic receptor NMDA type subunit 2B)
- GRIN2C (glutamate ionotropic receptor NMDA type subunit 2C)
- GRIN2D (glutamate ionotropic receptor NMDA type subunit 2D)
- GRM1 (glutamate metabotropic receptor 1)
- GRM5 (glutamate metabotropic receptor 5)
- KRIT1 (KRIT1 ankyrin repeat containing)
- MAP2K1 (mitogen-activated protein kinase kinase 1)
- MAP2K2 (mitogen-activated protein kinase kinase 2)
- MAPK1 (mitogen-activated protein kinase 1)
- MAPK3 (mitogen-activated protein kinase 3)
- PPA1 (inorganic pyrophosphatase 1)
- PRKACA (protein kinase cAMP-activated catalytic subunit alpha)
- PRKCE (protein kinase C epsilon)
- TERF2IP (TERF2 interacting protein)
- ZHX2 (zinc fingers and homeoboxes 2)

Set: Hypothetical Network for Drug Addiction(Mus musculus)
Link: http://www.wikipathways.org/instance/WP1246_r69102
